Equine herpesvirus type 1 (strain Kentucky D): curated Gene Ontology annotations
Source: UniProt-GOA
Evidence codes: ISS sequence or structural similarity

virion membrane (cellular component, GO:0055036)
- gD (Envelope glycoprotein D): located in, ISS
